GO term: potassium ion export across plasma membrane
Species: Mus musculus
Database: Gene Ontology annotations
Description: The directed movement of potassium ions from inside of a cell, across the plasma membrane and into the extracellular region.
Identifier: GO:0097623
Synonyms: potassium export across plasma membrane; potassium ion export from cell
Parent terms: is a potassium ion transmembrane transport; is a export across plasma membrane
Aspect: biological process
Evidence codes: IBA biological aspect of ancestor; IEA electronic annotation; IMP mutant phenotype; ISO sequence orthology; NAS non-traceable author statement

Genes annotated directly (11):
- Kcnd3 (potassium voltage-gated channel, Shal-related family, member 3): involved in, NAS PMID:21349352; IBA; ISO; IEA | acts upstream of or within, IMP (occurs in cardiac muscle cell) PMID:32109384
- Kcne1 (potassium voltage-gated channel, Isk-related subfamily, member 1): involved in, NAS PMID:20974964; IBA; IEA; ISO
- Kcne2 (potassium voltage-gated channel, Isk-related subfamily, gene 2): involved in, IBA; ISO
- Kcne3 (potassium voltage-gated channel, Isk-related subfamily, gene 3): involved in, IBA
- Kcne4 (potassium voltage-gated channel, Isk-related subfamily, gene 4): involved in, IBA
- Kcne5 (potassium voltage-gated channel subfamily E regulatory subunit 5): involved in, IBA
- Kcnh2 (potassium voltage-gated channel, subfamily H (eag-related), member 2): involved in, ISO
- Kcnip1 (Kv channel-interacting protein 1): involved in, NAS PMID:21349352
- Kcnk18 (potassium channel, subfamily K, member 18): involved in, IEA; ISO
- Kcnn4 (potassium intermediate/small conductance calcium-activated channel, subfamily N, member 4): involved in, ISO
- Kcnq1 (potassium voltage-gated channel, subfamily Q, member 1): involved in, NAS PMID:20974964; IBA; IEA; ISO

Genes annotated directly: involved in, ISO; IEA (4):
- Kcna2 (potassium voltage-gated channel, shaker-related subfamily, member 2)
- Kcna5 (potassium voltage-gated channel, shaker-related subfamily, member 5)
- Kcnb1 (potassium voltage gated channel, Shab-related subfamily, member 1)
- Kcnt2 (potassium channel, subfamily T, member 2)

Complexes and other annotated entities (2):
- KCNQ1-KCNE1 I(Ks) channel complex: involved in, NAS PMID:20974964
- Kv4.3-KChIP1 channel complex: involved in, NAS PMID:21349352
